microRNA set: NONHSAG043429
Species: Homo sapiens
Database: miEAA, NPInter mature

microRNAs (67):
- hsa-miR-3529-5p
- hsa-miR-877-3p
- hsa-miR-423-5p
- hsa-miR-613
- hsa-miR-1306-3p
- hsa-miR-16-1-3p
- hsa-miR-378h
- hsa-miR-195-3p
- hsa-miR-216a-3p
- hsa-miR-4644
- hsa-miR-200b-5p
- hsa-miR-371a-3p
- hsa-miR-412-3p
- hsa-miR-4735-5p
- hsa-miR-18a-3p
- hsa-miR-378i
- hsa-miR-379-3p
- hsa-miR-4458
- hsa-miR-378c
- hsa-miR-497-3p
- hsa-miR-378f
- hsa-miR-18b-5p
- hsa-miR-378e
- hsa-miR-6088
- hsa-miR-378b
- hsa-miR-3139
- hsa-miR-4429
- hsa-miR-4770
- hsa-miR-320c
- hsa-miR-296-3p
- hsa-miR-299-3p
- hsa-miR-103a-2-5p
- hsa-miR-31-5p
- hsa-miR-376c-3p
- hsa-miR-219a-5p
- hsa-miR-6835-3p
- hsa-miR-196b-3p
- hsa-miR-142-3p
- hsa-miR-495-3p
- hsa-miR-143-3p
- hsa-miR-378d
- hsa-miR-708-3p
- hsa-miR-491-3p
- hsa-miR-204-3p
- hsa-miR-5688
- hsa-miR-200c-3p
- hsa-miR-424-5p
- hsa-miR-422a
- hsa-miR-15b-5p
- hsa-miR-211-3p
- hsa-miR-28-3p
- hsa-miR-493-5p
- hsa-miR-429
- hsa-miR-3118
- hsa-miR-134-5p
- hsa-miR-129-5p
- hsa-miR-369-3p
- hsa-miR-503-3p
- hsa-miR-485-3p
- hsa-miR-6884-5p
- hsa-miR-320b
- hsa-miR-374c-5p
- hsa-miR-655-3p
- hsa-miR-186-3p
- hsa-miR-4500
- hsa-miR-320d
- hsa-miR-378a-5p
